Diaphanospondylodysostosis
Homo sapiens, Rat Genome Database disease ontology annotations

Identifier: DOID:9000836
Synonyms: defect in vertebral ossification with nephrogenic rests
Parent terms: is a dysostosis; is a Craniofacial Abnormalities
Evidence codes: EXP inferred from experiment; IAGP association of genotype and phenotype

Genes annotated directly (1):
- BMPER (BMP binding endothelial regulator): EXP from CTD; IAGP from ClinVar; IAGP from OMIM; 4 more
